Organism: Homo sapiens
Source: ChEA3 tissue library, innate immunity
Content: genes co-expressed with the factor in samples of this tissue

Co-expressed genes (300):
UCP3, SPPL2B, RP11-50E11.2, OR2A7, MATN1, AC003006.7, GDPD4, NMD3P1, ART3, RP11-677M14.6, PCGF7P, RP11-1060J15.3, RP11-142L1.3, HMGB1P7, OR2AO1P, FAM90A18, FAM90A19, FAM90A16, FAM90A9, CCDC187, OR11H12, EEF1DP6, CTD-2643K12.1, SRMP2, SHLD2P2,
HMGB1P16, MROH2B, RPL36AP13, RP11-236P24.1, CH17-60O17.7, RPS3AP41, XBP1P1, RP11-1084A12.1, RPS6P7, DAO, RP11-151H2.3, RP11-480N24.4, OR11H13P, OBSCN-AS1, RPL32P26, RNF43, MBD3L3, DBIL5P2, RP11-767N6.2, ANKFN1, RPS6P16, RP11-834C11.7, RANBP10, IGKV1-9, RP11-274B21.1,
RP11-73E6.2, NME9, RP11-383F6.1, FAM50B, RP11-432M8.18, OTP, ITPR3, PRORSD1P, TEX12, FTLP15, AGAP10P, RP11-766H1.1, RP11-17M15.2, ST13P5, LYG2, RP11-472B18.1, CTD-2568A17.1, SREBF2, MYO18B, RP11-175P19.2, RP11-347J14.4, TRAV29DV5, RP5-1009N12.1, RPS26P56, PIGFP2,
MTND5P5, EHMT1, SYPL2, NFX1, TULP1, XRCC6P2, RPL7P41, VWC2, LRRC77P, DPH7, ZNF460, ZSCAN21, TREML2, EMBP1, TRAK1, KCNJ12, GGA2, STRIP1, OSBPL7, SOSTDC1, SLC23A3, SEC16A, HERPUD2, CFAP65, GPR63,
NBPF14, ZRSR2P1, ALG12, TOP3A, GFRAL, VN1R2, ZNF717, BSND, WFDC3, SYCE2, ATG16L2, SNAP29, WNT16, PPP1R14D, ESAM, PLEKHM1P1, ZNF776, BPIFB1, PACS1, WDTC1, ANAPC4, RPSAP18, ZNF594, DND1P1, RP13-585F24.1,
YY1, KCNC3, USP28, WDR72, LGSN, ZNF559, RP11-95J11.1, EMSY, ZNF780B, RPS11P6, SLC35A4, CEP164P1, SACK1C, PI4KAP2, H3C6, ATP6V1G1P7, PRICKLE3, RABL2A, PI4KA, RP11-464D20.2, EIF3EP2, OR11A1, SLC6A14, RP11-64D22.1, CTRL,
NDOR1, ZNF587B, SYVN1, UBN1, MAU2, SMIM22, PXK, CABP1, MNT, TEX15, IGHV3-30, CTD-2542C24.2, ZZEF1, EPPK1, AF011889.5, SPIDR, MBLAC1, BANK1, THAP12P9, DPPA3, RPL23AP65, FAM238B, ARHGAP17, CD37, DDX19B,
MINDY4, HHIP, REV1, DOP1B, SON, RTL10, LNX2, UNC45B, ZNF81, FAM90A24, NOXO1, PHB1P6, ZNF263, LINC00431, CKLF-CMTM1, ZNF251, TYW1, ADPRH, RP11-253E3.1, USP29, TEX11, RP11-209M4.1, AGAP5, SNTN, MICAL1,
CARM1LP, THAP11, PDE7B, WASF2, EP300, MAN2A2, CEP295, ANKRD45, PDPK1, TRMT6, ZNF491, VPS13D, FOXN3, RP11-958N24.1, FHIP1B, CCDC69, SPDYE18, SRRM2, IGSF1, RAPGEF1, C8orf74, IDSP1, RGS14, G2E3, FFAR1,
RIMKLBP1, FOXJ2, PARN, DENND4B, PYHIN1, PABPC1P11, TSACC, RPL17P33, IKZF4, AC002310.11, RP11-1277A3.2, GDF5, RFPL2, INTS6L, RP11-321E2.2, NT5C1B, AL008723.1, SPDYE6, PHB1P15, ATP5MC1P3, GIGYF2, SLC19A4P, DYNLL1P4, RP1-130L23.1, SRCAP,
TUBB8P1, RP11-627D16.2, RAX2, AC000041.10, PTP4A1P3, RP11-347H15.3, ASIC5, GS1-388B5.6, GDPD1, RP11-655M14.14, AC091813.2, BUB1P1, MYCLP2, TRBVA, ADAM18, GNAT3, CNTRL, RP11-98L12.2, DFFB, PRY, OR7E21P, PRY2, PDILT, RP4-758J24.4, RFPL4AP6,
TRBJ2-6, SMURF2P1, CES1P2, IGHJ3P, COL20A1, BANF1P3, RP11-577H5.1, RP11-730B22.1, AC007969.5, PMS2P11, HMGB1P8, RREB1, IGHV2-70, MAP3K3, CELF1, RPSAP49, GIT1, TMEM50B, PSMD10P2, DNHD1, RP11-1036F1.1, ZXDC, PCDHGB1, RP11-241F15.3, RPL7P21

Transcription factor: ZNF592 (zinc finger protein 592)
